asxl1
Homo sapiens, Harmonizome dataset GeneRIF Biological Term Annotations

additional sex combs like transcriptional regulator 1. This gene is similar to the Drosophila additional sex combs gene, which encodes a chromatin-binding protein required for normal determination of segment identity in the developing embryo. The protein is a member of the Polycomb group of proteins, which are necessary for the maintenance of stable repression of homeotic and other loci. The protein is thought to disrupt chromatin in localized areas, enhancing transcription of certain genes while repressing the transcription of other genes. The protein encoded by this gene functions as a ligand-dependent co-activator for retinoic acid receptor in cooperation with nuclear receptor coactivator 1. Mutations in this gene are associated with myelodysplastic syndromes and chronic myelomonocytic leukemia. Alternative splicing results in multiple transcript variants. [provided by RefSeq, Sep 2009] (NCBI Entrez Gene Database, 171023)

Set type: biological term
Association: gene-biological term associations from literature-supported statements describing functions of genes
Measurement: association by literature curation

Genes (23):
RUNX1 IDH1 SETBP1 CSF3R DNMT3A ASXL2 TET2 SOX2 PAX5 ZCCHC7 NCOA1 NPM1 U2AF1 SRSF2 CALR IDH2 RARA CBX4 FRG1BP ASXL1 EZH2 GATA2 CBL
